microRNA set: GO0022409 positive regulation of cell cell adhesion
Species: Mus musculus
Database: miEAA, miRWalk GO mature

microRNAs (16):
- mmu-miR-26b-5p
- mmu-miR-24-3p
- mmu-miR-26a-5p
- mmu-miR-17-5p
- mmu-miR-19b-3p
- mmu-miR-541-5p
- mmu-miR-758-3p
- mmu-miR-9-5p
- mmu-miR-190a-5p
- mmu-miR-340-5p
- mmu-miR-181a-5p
- mmu-miR-149-5p
- mmu-miR-15a-5p
- mmu-miR-324-3p
- mmu-miR-122-5p
- mmu-miR-124-3p
